phosphatidylinositol metabolic process
Homo sapiens, Harmonizome dataset GO Biological Process Annotations 2015

The chemical reactions and pathways involving phosphatidylinositol, any glycophospholipid in which a sn-glycerol 3-phosphate residue is esterified to the 1-hydroxyl group of 1D-myo-inositol. (Gene Ontology, GO_0046488)

Link: http://amigo.geneontology.org/amigo/term/GO:0046488
Set type: biological process

Genes (118):
PIKFYVE INPP5B PLA2G4C PIP4K2A SLC27A1 PIK3R2 PTEN CD81 MTMR7 PIK3C3 PIP5K1A ARF3 MTMR6 IMPA1 IP6K3 PIK3R1 PIGB INPP5D PIGL PIP5K1C MBOAT7 MTMR3 MTMR14 PGAP3 INPPL1
PLCB1 SYNJ2 INPP5F SYNJ1 CSF1R PLA2G4D PI4K2A PIP4K2C DRD2 INPP5E MTM1 PLCG2 TPTE2 INPP5K DPM3 INPP5J PLA2G4E PLA2G4A PIK3R5 INPP5A FGF2 PIK3CD PLA2G5 PIK3R6 PIK3CB
ARF1 PDGFRB PLA2G1B IP6K2 PLCH2 IP6K1 BPNT1 PIGW PIP4K2B PIGO IMPA2 SACM1L PIK3R3 PLAAT3 PIGC PIK3CG PIK3C2G PLA2G4F PLCD4 PIP5K1B INPP1 PYURF PIGF PIK3C2A PIGV
BPNT2 CDS1 CWH43 ATM MPPE1 SMG1 CDIPT PLA2G2E PI4K2B PI4KA PIK3C2B PLA2G2F PIGH PIGY PLA2G12A PITPNM3 PIK3CA PIGZ PLBD1 PI4KB PLEK DPM1 PLA2G10 PLA2G2A PLA2G2D
DPM2 MTMR2 VAC14 MTMR1 MTMR4 PIGU PIK3R4 OCRL INPP4A PIGA PIGG FIG4 INPP4B SERAC1 GPLD1 PGAP2 PIP5KL1 SH3YL1
